# BL70

Organism: Homo sapiens
Source: Harmonizome dataset CCLE Cell Line Gene Mutation Profiles
Set type: cell line
Association: gene-cell line associations by mutation of gene in cell line
Measurement: gene mutation by hybrid capture sequencing

Human Burkitt lymphoma cell line; established from the tumor tissue at relapse of a 16-year-old Caucasian boy with Burkitt lymphoma. (BRENDA Tissue and Enzyme Source Ontology, BTO_0003855)

Genes (72):
- ALPK1 (alpha kinase 1)
- CIT (citron rho-interacting serine/threonine kinase)
- CLTCL1 (clathrin heavy chain like 1)
- PDE4DIP (phosphodiesterase 4D interacting protein)
- FBN2 (fibrillin 2)
- FN1 (fibronectin 1)
- AAK1 (AP2 associated kinase 1)
- PRDM16 (PR/SET domain 16)
- PIK3R1 (phosphoinositide-3-kinase regulatory subunit 1)
- NCAM1 (neural cell adhesion molecule 1)
- KMT2C (lysine methyltransferase 2C)
- GUCY2C (guanylate cyclase 2C)
- VEGFC (vascular endothelial growth factor C)
- GRIA3 (glutamate ionotropic receptor AMPA type subunit 3)
- EIF4A1 (eukaryotic translation initiation factor 4A1)
- PRKDC (protein kinase, DNA-activated, catalytic subunit)
- NR1H2 (nuclear receptor subfamily 1 group H member 2)
- RICTOR (RPTOR independent companion of MTOR complex 2)
- NEK6 (NIMA related kinase 6)
- NEK3 (NIMA related kinase 3)
- MYH11 (myosin heavy chain 11)
- CACNB2 (calcium voltage-gated channel auxiliary subunit beta 2)
- EIF4E (eukaryotic translation initiation factor 4E)
- ILK (integrin linked kinase)
- MAP3K1 (mitogen-activated protein kinase kinase kinase 1)
- PAX3 (paired box 3)
- FANCC (FA complementation group C)
- MYC (MYC proto-oncogene, bHLH transcription factor)
- DACH1 (dachshund family transcription factor 1)
- MAP3K13 (mitogen-activated protein kinase kinase kinase 13)
- CEP43 (centrosomal protein 43)
- ADAM32 (ADAM metallopeptidase domain 32)
- ADAM28 (ADAM metallopeptidase domain 28)
- TEC (tec protein tyrosine kinase)
- CSNK1D (casein kinase 1 delta)
- SORL1 (sortilin related receptor 1)
- AFF4 (ALF transcription elongation factor 4)
- MAP3K14 (mitogen-activated protein kinase kinase kinase 14)
- PMS1 (PMS1 homolog 1, mismatch repair system component)
- FLI1 (Fli-1 proto-oncogene, ETS transcription factor)
- ADAM17 (ADAM metallopeptidase domain 17)
- BCR (BCR activator of RhoGEF and GTPase)
- HSP90B1 (heat shock protein 90 beta family member 1)
- TRIO (trio Rho guanine nucleotide exchange factor)
- TRPS1 (transcriptional repressor GATA binding 1)
- MSH5 (mutS homolog 5)
- NFIA (nuclear factor I A)
- ATF2 (activating transcription factor 2)
- MCM3AP-AS1 (MCM3AP antisense RNA 1)
- MAPKAPK3 (MAPK activated protein kinase 3)
- ALPK2 (alpha kinase 2)
- PGR (progesterone receptor)
- MAML3 (mastermind like transcriptional coactivator 3)
- TMEM123 (transmembrane protein 123)
- KLK7 (kallikrein related peptidase 7)
- ACACA (acetyl-CoA carboxylase alpha)
- ADGRG4 (adhesion G protein-coupled receptor G4)
- STK31 (serine/threonine kinase 31)
- KIT (KIT proto-oncogene, receptor tyrosine kinase)
- RECQL4 (RecQ like helicase 4)
- AKAP12 (A-kinase anchoring protein 12)
- PRRX1 (paired related homeobox 1)
- FLNB (filamin B)
- TTN (titin)
- NEK10 (NIMA related kinase 10)
- ADAM29 (ADAM metallopeptidase domain 29)
- ITPR2 (inositol 1,4,5-trisphosphate receptor type 2)
- TP63 (tumor protein p63)
- TP53 (tumor protein p53)
- CCND3 (cyclin D3)
- NLRP1 (NLR family pyrin domain containing 1)
- NPR1 (natriuretic peptide receptor 1)
